GO term: RecQ family helicase-topoisomerase III complex
Species: Candida albicans SC5314
Database: Gene Ontology annotations
Description: A complex containing a RecQ family helicase and a topoisomerase III homologue (a member of the topoisomerase type IA subfamily); may also include one or more additional proteins; conserved from E. coli to human.
Identifier: GO:0031422
Synonyms: RecQ helicase-Topo III complex
Parent terms: is a DNA helicase complex; part of chromosome
Aspect: cellular component
Evidence codes: IBA biological aspect of ancestor

Genes annotated directly (1):
- CAALFM_C304740CA (DNA topoisomerase 3): part of, IBA
